Enchondroma
Homo sapiens, Enrichr library GeDiPNet 2023

Set type: genes associated with a disease
Resource: http://gedipnet.bicnirrh.res.in/

Genes (9):
ADAR, IDH1, IDH2, IFIH1, RNASEH2A, RNASEH2B, RNASEH2C, SAMHD1, TREX1
